# Leukemia_Haslinger04_75genes

Organism: Homo sapiens
Source: GeneSigDB
Tissue: Leukemia
Study organism: Human
Platform: affy_HG-U95Av2
Source paper: PMID 15459216, TableA2b1

Table A2b. Genes differentially expressed in B-Cell Chronic Lymphocitic Leukemia Subgroups: -17p13

Genes (71):
- ABCA1 (ATP binding cassette subfamily A member 1)
- ASMTL (acetylserotonin O-methyltransferase like)
- ATIC (5-aminoimidazole-4-carboxamide ribonucleotide formyltransferase/IMP cyclohydrolase)
- CALM1 (calmodulin 1)
- CCNI (cyclin I)
- CHD3 (chromodomain helicase DNA binding protein 3)
- COX6C (cytochrome c oxidase subunit 6C)
- EIF4A1 (eukaryotic translation initiation factor 4A1)
- ETS1 (ETS proto-oncogene 1, transcription factor)
- ETV6 (ETS variant transcription factor 6)
- FABP5 (fatty acid binding protein 5)
- FCGBP (Fc gamma binding protein)
- FLII (FLII actin remodeling protein)
- FUS (FUS DNA/RNA binding protein)
- FXR2 (FMR1 autosomal homolog 2)
- GABARAP (GABA type A receptor-associated protein)
- GCGR (glucagon receptor)
- GEMIN4 (gem nuclear organelle associated protein 4)
- GLOD4 (glyoxalase domain containing 4)
- GPS2 (G protein pathway suppressor 2)
- HDAC2 (histone deacetylase 2)
- HNRNPDL (heterogeneous nuclear ribonucleoprotein D like)
- IDUA (alpha-L-iduronidase)
- IL15 (interleukin 15)
- KAT6A (lysine acetyltransferase 6A)
- KCTD11 (potassium channel tetramerization domain containing 11)
- KDM4B (lysine demethylase 4B)
- KDM6B (lysine demethylase 6B)
- LEMD2 (LEM domain nuclear envelope protein 2)
- LYN (LYN proto-oncogene, Src family tyrosine kinase)
- MAGI1 (membrane associated guanylate kinase, WW and PDZ domain containing 1)
- MAP2K4 (mitogen-activated protein kinase kinase 4)
- MAPRE3 (microtubule associated protein RP/EB family member 3)
- MAU2 (MAU2 sister chromatid cohesion factor)
- MAX (MYC associated transcriptional regulator X)
- MINK1 (misshapen like kinase 1)
- MPRIP (myosin phosphatase Rho interacting protein)
- NCAM1 (neural cell adhesion molecule 1)
- NME1-NME2 (NME1-NME2 readthrough)
- PDE2A (phosphodiesterase 2A)
- PLA2G4C (phospholipase A2 group IVC)
- PLD2 (phospholipase D2)
- PRDX4 (peroxiredoxin 4)
- PRPF6 (pre-mRNA processing factor 6)
- PRPF8 (pre-mRNA processing factor 8)
- RAB13 (RAB13, member RAS oncogene family)
- RP11-785H5.1
- RP5-1092A11.3
- RRAS2 (RAS related 2)
- RYR1 (ryanodine receptor 1)
- SENP3 (SUMO specific peptidase 3)
- SLC35G6 (solute carrier family 35 member G6)
- SLC39A6 (solute carrier family 39 member 6)
- SNORA48 (small nucleolar RNA, H/ACA box 48)
- SPATA31A6 (SPATA31 subfamily A member 6)
- ST3GAL1 (ST3 beta-galactoside alpha-2,3-sialyltransferase 1)
- STAT3 (signal transducer and activator of transcription 3)
- TBC1D2B (TBC1 domain family member 2B)
- TNK1 (tyrosine kinase non receptor 1)
- TNPO3 (transportin 3)
- TP53 (tumor protein p53)
- TULP3 (TUB like protein 3)
- U73169.1
- USP14 (ubiquitin specific peptidase 14)
- VAMP2 (vesicle associated membrane protein 2)
- VDAC1 (voltage dependent anion channel 1)
- WDR43 (WD repeat domain 43)
- WNT10B (Wnt family member 10B)
- ZBTB25 (zinc finger and BTB domain containing 25)
- ZNF324 (zinc finger protein 324)
- ZZEF1 (zinc finger ZZ-type and EF-hand domain containing 1)
